Organism: Homo sapiens
Source: ChEA3 tissue library, circulatory
Content: genes co-expressed with the factor in samples of this tissue

Co-expressed genes (300):
RPL7AP65, SACK1A, PLLP, RP11-511P7.4, PLCG2, H3C4, H2AC7, H3C11, MYL6BP1, H1-2, H4C1, CTD-2545G14.2, H2BC12, H4C11, DNMT3L, HOMER1, AC139103.1, RP13-672B3.5, H2BC15, ACKR5, RNY4P13, COP1, DHX8, H2BC14, RP5-1065J22.4,
RP11-305E17.4, KDM5B, H1-4, KRT8P29, RP1-128O3.5, FOCAD, TRIM27, WDR38, CERK, PPP4R1, RP11-745A24.1, PTCH2, RP13-16H11.9, H2BC21, RP11-343C2.10, RP11-666F17.2, SLC2A3P4, IMMP1LP1, RP11-117N2.2, RETREG3, MRPL53P1, RPS20P31, KDM1A, INTS10, H2AC21,
H2BC12L, ADSL, RP11-430C7.2, AC002310.10, CYCSP40, MTMR4, SDHCP3, RP11-479I16.2, H2AC10P, SMG1P5, RBPMSLP, RP11-39E3.5, ZNF436, CIMIP7, H2AC12, RPL7L1P12, RP11-635N19.2, ZNF511-PRAP1, H1-3, SAMD13, RP11-174F8.1, OR10A5, RP11-575G13.2, C20orf204, GSTM3P2,
NBAS, RP11-125F14.2, DNM1P38, ZNF792, RP11-715F3.1, SETDB1, ST8SIA2, ZNF124, IMPG2, RP11-46A10.6, LENEP, NUP210L, XPNPEP1, FBXW4P1, TRIM17, H3C6, RP11-59H7.1, ZNF627, LSM11, NFU1P2, TUBB4BP2, H2AC16, H4C5, LDHAL6B, LL0XNC01-138C3.2,
PRDX2P3, AC083822.2, CTD-2339M3.1, CBLIF, AC068491.3, CAPNS2, RPL13P4, RP11-212D19.5, RP3-522J7.5, AC083875.2, CYP11B2, BNIP3P8, H2BC18, RNF169, RP11-201O14.2, RP11-157L3.6, CTC-527H23.1, CDC42EP3P1, AC006499.5, SEBOX, RP4-814D15.1, SAMM50P1, TAS2R43, H3C2, ELP3,
H3C8, NUP133, THOC5, RP11-116B19.2, NTAN1, RP13-766D20.1, CTF2P, RPL9P8, RP11-453E17.4, CTC-250P20.1, H2BC17, SF3B3, BNIP3P10, H2BC9, CDCA7L, RPL39P26, RP11-1174L13.2, SLC8A3, U91328.2, GLRX5, H2BC5, RP13-488H8.1, FBXO38, POFUT4, CYP51A1P3,
RP11-627K11.3, RP11-430H12.2, H4C16, PABPN1L, RP4-635A23.3, RP11-317B17.4, MTCO1P19, H2AC18, MMS19, RP11-56B16.1, DDX11L16, RP11-299J3.6, H2AC8, RP11-727F15.14, THA1P, RP11-457I16.4, RP11-214J9.1, RAF1P1, H2BC3, RPL17P40, DUSP6, MTND3P23, CNTNAP3P2, RP11-631M21.7, AC093850.1,
GAPDHP59, MCUB, RP11-313I2.6, MCCD1, H2AC13, RP11-386M24.5, RP11-160A9.3, RBM17P2, RP1-232L22__A.1, H3C7, H4C6, RP11-375N9.2, OFD1P5Y, RP11-72B4.2, RP11-173G21.1, RP11-211A18.1, IDH2, FTH1P24, GUCD1, PPEF2, AC002543.2, INTS4, H1-5, LL0XNC01-39B3.1, BANF1P1,
H2BC6, RP11-1017G21.3, EPB41L5, FMO8P, AHNAK2, RP11-757C15.4, RP11-416A17.1, SLC25A14P1, PLD1, RP11-432M8.1, VN2R10P, POLHP1, RP11-98J23.2, OR2L9P, H2BC8, CTPS2, NR1H4, RP11-244E17.1, RP11-609L3.2, KIT, EML1, MRAP2, CA15P1, JTBP1, TMEM139,
KRT18P31, CBX2, ANO2, OTX2, HMGB1P23, H3C12, DUTP7, H2AC17, RP11-474L11.5, OPALIN, CYP2T1P, DNAH11, TMEM183A, DIP2B, RP11-358N4.3, RP3-405J10.5, RSPH6A, RP11-1415C14.3, RP11-321E2.7, AC011742.3, RP11-179D22.1, H4C13, HERC1, AC093616.4, RP11-445J14.1,
RP11-107P7.1, RP11-321E2.8, ARHGEF28, MTND5P27, AF131215.1, RAG2, MTND4P15, RBMXL3, RAB3D, RP11-613C6.4, PHB2, DDX3P2, ZNF443, ZNF625, NDUFB1, CIMAP1A, BCR, EDDM3CP, PDHA1P1, CHD8, CTC-308K20.4, ZFP90, RP11-403D15.1, RP11-109L13.5, COG4,
RP11-689J19.1, ANGPTL4, RPL35AP31, RP11-592P9.3, PPP1R1AP1, AC097721.1, YRDCP1, AC092835.2, GAPDHP55, STK24, OR10A4, CNOT10, VIPAS39, RP11-673D15.8, GXYLT1P3, TOP6BL, ZKSCAN5, DPRXP1, RP11-373N22.4, H4C2, RP1-66H9.1, RP11-295P22.4, RP11-386I14.3, ATP6V0E1P1, BNIP3P38

Transcription factor: SP7 (Sp7 transcription factor)
